# poly(A)+ mRNA export from nucleus

Organism: Candida albicans SC5314
Source: Gene Ontology annotations
Aspect: biological process
Evidence codes: IBA biological aspect of ancestor; IEA electronic annotation

The directed movement of poly(A)+ mRNA out of the nucleus into the cytoplasm.

Genes annotated directly (2):
- CAALFM_C201220WA (linker nucleoporin): acts upstream of or within, IEA | involved in, IBA
- CAALFM_C111910WA (uncharacterized protein): acts upstream of or within, IEA | involved in, IBA

Genes annotated directly: acts upstream of or within, IEA (7):
- CAALFM_C301520CA (uncharacterized protein)
- CAALFM_C304590WA (RNA-binding protein)
- CAALFM_C504610WA (uncharacterized protein)
- CTA26 (Cta26p)
- ELF1 (Elf1p)
- KAP120 (Kap120p)
- NUP84 (Nup84p)

Genes annotated directly: involved in, IBA (15):
- CAALFM_C106590CA (uncharacterized protein)
- CAALFM_C205220CA (uncharacterized protein)
- CAALFM_C209040WA (uncharacterized protein)
- CAALFM_C305990CA (uncharacterized protein)
- CAALFM_C307050WA (uncharacterized protein)
- CTA2 (Cta2p)
- CTA24 (Cta24p)
- DBP5 (ATP-dependent RNA helicase)
- GBP2 (single-stranded telomeric DNA-binding/mRNA-binding protein)
- GLE1 (nucleoporin)
- MEX67 (Mex67p)
- NUP60 (FG-nucleoporin)
- SBP1 (Sbp1p)
- TLO1 (Tlo1p)
- TLO9 (Tlo9p)

Identifier: GO:0016973
Synonyms: poly(A) mRNA export from nucleus; poly(A)+ mRNA export from cell nucleus; poly(A)+ mRNA export out of nucleus; poly(A)+ mRNA transport from nucleus to cytoplasm; poly(A)+ mRNA-nucleus export
Parent terms: is a mRNA export from nucleus
